Vps55/Vps68 complex
Caenorhabditis elegans, Gene Ontology annotations

A membrane-associated protein complex that is required for a late stage of endosomal transport. In budding yeast, this complex consists of Vps55p and Vps68p proteins.

Identifier: GO:0034424
Parent terms: is a membrane protein complex; part of endosome membrane
Aspect: cellular component
Evidence codes: IBA biological aspect of ancestor

Genes annotated directly (2):
- C30B5.2 (Vacuolar protein sorting-associated protein 55 homolog): part of, IBA
- Y74C10AL.2 (Transmembrane protein 50A): part of, IBA
